Organism: Saccharomyces cerevisiae S288C
Source: Saccharomyces Genome Database phenotype annotations

Genes whose perturbation gives this phenotype (5):
- ADE12 (adenylosuccinate synthase): null, classical genetics, 3.6-fold increase in the levels of the polyamide putrescine the null mutant PMID:40331943
- OAZ1 (Oaz1p): null, classical genetics PMID:21303766
- PEP4 (proteinase A): overexpression, classical genetics, chronological aging due to nutrient limitation, reduction in the decline due to aging; overexpression of the Pep4p propeptide is sufficient PMID:21593793
- SPE2 (adenosylmethionine decarboxylase SPE2): null, classical genetics PMID:2062864; null, classical genetics PMID:21303766
- SPE3 (spermidine synthase): null, classical genetics PMID:9073064

Phenotype: chemical compound accumulation: increased (putrescine)
Parent terms: is a chemical compound accumulation: increased
